# retinol isomerase activity

Organism: Canis lupus familiaris
Source: Gene Ontology annotations
Aspect: molecular function
Evidence codes: IBA biological aspect of ancestor; IEA electronic annotation

Catalysis of the reaction: all-trans-retinol = 11-cis-retinol.

Genes annotated directly (2):
- RPE65 (retinoid isomerohydrolase RPE65): enables, IBA; IEA
- DEGS1 (delta 4-desaturase, sphingolipid 1): enables, IEA

Identifier: GO:0050251
Synonyms: all-trans-retinol 11-cis-trans-isomerase activity; all-trans-retinol isomerase activity
Parent terms: is a cis-trans isomerase activity
